Organism: Mus musculus
Source: miEAA, miRWalk GO mature

microRNAs (7):
mmu-miR-136-5p, mmu-miR-149-5p, mmu-miR-7b-5p, mmu-miR-24-3p, mmu-miR-301b-3p, mmu-miR-34b-5p, mmu-miR-541-5p

microRNA set: GO0016279 protein lysine n methyltransferase activity
